ZSCAN20 (zinc finger and SCAN domain containing 20)
Homo sapiens, ChEA3 tissue library, muscle

Content: genes co-expressed with the factor in samples of this tissue

Co-expressed genes (300):
AL109923.1, UGGT1, KLHL11, WDR36, ASCC3, WASHC4, TMX2P1, RAB3GAP2, DNAJC13, UBA6, DYNC2H1, ZNF221, ATP6V1A, ATR, ZNF805, POMK, NBAS, SLC4A7, TNPO1, TUT7, ZNF484, STXBP5, EDEM3, SMU1, RLIM,
SKIC3, RPS6KC1, ACAP2, ZNF8-ERVK3-1, ANKIB1, INVS, EXOC1, PANK2, PAFAH1B2, VIRMA, ZZZ3, LIN7C, DHX8, PIGN, ATL3, SOAT1, MAN1A2, DPYD, FRRS1, AQR, DNAJC14, SNX14, ATP7A, SLC39A9, AC090094.1,
STX6, ZKSCAN5, UHRF2, DSEL, TMED7-TICAM2, SAR1A, SLC35F5, TMEM184C, TCP11L1, SRBD1, ZNF417, PIK3R4, UHMK1, WDFY1, TMPPE, ZNF112, ACTR8, VMA21, ZNF699, COG3, RBM45, EPG5, ARHGAP12, R3HCC1L, ERCC6L2,
PSD3, USP32, NF2, GOLGA3, CRK, EIF2AK4, ATM, RNF6, IQGAP1, MSANTD4, ZNF229, CLTC, VCPIP1, ARFGEF2, RIMBP3, BIVM-ERCC5, HERC4, UTP20, ZNF845, SENP5, RAB3GAP1, AGGF1, ZNF451, TASOR, POLH,
ZMYM4, ZNF45, SLC9A7, AKAP10, NBN, ARFGEF1, SBNO1, ZNF81, RELCH, H2AC20, RGS17, TOPORS, PDS5A, AC007279.2, ZSCAN29, MYO1E, ADAM9, RELL1, KDM5A, GNRHR, KLHL36, SLFN5, MYO5A, DYNC1H1, SLC44A1,
DNM1P47, PIKFYVE, MED23, ADAT1, CSNK1G1, OTULIN, NRP1, PDZD8, ZBTB41, CEP192, ANKRD28, PTAR1, HPS3, TRPM7, ATP5PBP1, ABHD5, INTS2, MFAP3, TBC1D31, ADAM17, BNIP2, HDLBP, TMTC3, SOCS4, TRIM35,
DMXL1, TMF1, TOR1AIP2, WDR11, AC004945.1, AC009237.8, ATP11B, ZNF654, KDM4A, DNAJC3, ZBTB1, HPS5, EMC1, TBC1D19, ARHGEF28, ACSL3, GLUD1, RP11-317B17.4, ZNF841, RO60, CHD8, RECQL, ABCC4, STAMBPL1, STAM2,
PTPN22, MAN2A1, SEC23A, SLC2A13, CSNK1A1, PRMT9, TBK1, POLK, TMED2, AC109631.1, SLFN12, TGS1, CCDC18, CSNK1G3, ITPRIPL2, RAB8B, RXFP4, SEC22C, PMS2, DPYSL2, CANX, NIN, LETM1, RANBP2, FKTN,
TAF2, RP11-506H20.2, SGTB, RARS1, ZBED6, RP11-541M12.3, AFG2A, PTEN, AASDH, NBEAL1, AP3B1, RP11-479I16.2, FSBP, DHX29, SPTLC1, ANKRD13C, RAP2B, TMEM181, LIN54, ZNF559-ZNF177, ATG7, HEATR5A, TIGD6, COPB2, RP11-192M23.1,
PARP4, ADAM10, TXLNA, BAG4, ZNF304, ARHGAP18, RBM15, PALB2, EVC2, ZMYM1, GBE1, AC011406.2, MET, PRKDC, PMS2P3, DSTYK, RPN1, WAPL, GDAP2, KATNIP, UTP25, RAB22A, SNX25, CRNKL1, DYRK3,
RPE, CEP295, GTF2H2C, RP11-467J12.3, UBE2CP1, MOB1A, PIGCP1, KRT8P46, DSE, H2BC4, MTCL3, BAG5, SMURF2, ZMPSTE24, RP11-449H3.3, STK4, BBS7, TNFRSF10A, CDC42BPA, FKBP15, ZNF148, GALNT5, ETAA1, GSR, MME,
ARMC9, GCNT1, APPBP2, RP11-293A21.2, FNDC3A, SETX, LMAN1, KLHL9, SLC39A11, GNAI3, CD109, ESYT2, IFT70A, ZNF324, ZDHHC20, SLC35D1, DPP4, KBTBD6, TRAK2, EPS8, APLF, GNB4, TENT5A, MSH3, ZNF616
